# urinary tract

Organism: Homo sapiens
Source: Harmonizome dataset TISSUES Text-mining Tissue Protein Expression Evidence Scores
Set type: tissue
Association: protein-tissue associations from automated text-mining of biomedical literature
Measurement: association by text-mining

The organs of the body that produce and discharge urine. These include the kidneys, ureters, bladder, and urethra. (BRENDA Tissue and Enzyme Source Ontology, BTO_0001244)

Genes (1643):
REN, ALB, ACE, PTH, DNAH8, AQP2, INS, NPHS1, CST3, TGFB1, FBXL20, CD79A, SOD2, NPPA, LRSAM1, LCN2, AVP, CAT, FN1, ALPL, ALPP, ALPG, CABIN1, GPX1, GPX4,
GPX5, LRP2, B2M, NPHS2, GSTA1, GSTA3, GSTA4, GSTA2, FGF23, AGT, WT1, PKD1, KNG1, NR3C2, HAVCR1, GOT2, DECR1, GGT1, UMOD, TP53, KCNJ1, CDH1, SLC22A6, TNF, EDN1,
MGAM, KL, CCN2, GOT1, SLC22A8, KLK3, CASP3, IGF1, CALCA, AKT1, CCL2, NOS3, CRP, MTOR, ABCB1, SYNPO, LYZ, SRC, ACE2, MME, TJP1, GSR, VDR, GLB1, ADCY2,
PCNA, PAX2, CD4, AKR1B1, IL1B, IL6, MPV17, PKD2, CUBN, TF, PTGS2, HLA-A, CASR, DAO, HMOX1, WNK4, CD2AP, ACP3, HLA-C, PKD1P6, SPP1, ICAM1, TRPV5, GLS, UPK3A,
JUN, SGK1, CYP27B1, EDNRA, ZNF135, AQP1, AVPR2, KYAT1, KRT20, CHRM3, UPK2, GLS2, HSPA4, AGTR1, PTHLH, EDA, LAP3, FTH1, SLC12A3, F2, THY1, NR3C1, MPO, GCG, HSD11B2,
AGXT, CSN1S1, SLC12A1, ATP11A, AQP3, CYP2B6, FTL, SERPINE1, ST8SIA2, BMP7, BAX, PLG, CALM3, CALM2, CALM1, STX2, EGFR, KRT7, CLCN5, SLC26A4, SMAD2, EPO, TSC2, NPR1, DPP4,
PLA2G1B, PPARG, MMP2, COL4A3, CLCNKB, AR, PKHD1, GUCY2C, SCNN1G, ACTN4, CD44, HRAS, ALAD, GUSB, UGT1A9, OPTN, ATP6AP2, RNASEH2A, ACTG1, CLDN16, ANPEP, FBP1, SST, ADM, ACTB,
GLA, ABCC2, PPIG, TAC1, SCNN1A, HNF1B, WNK1, PDGFB, UGT1A1, NHERF1, TLR4, PRTN3, SLC34A1, CDKN2A, GATM, CD68, MB, PPARA, RAC1, NOX4, RAC3, UGT1A8, PDE5A, SLC9A3, UPK1A,
SLC22A2, SLC3A1, OCRL, ODC1, SMAD3, SLC35A2, UGT1A4, UGT1A10, MMP9, PDXP, DPEP1, TALDO1, RARA, CYLD, CFTR, UGT1A7, G6PC1, CDC42, FOS, VEGFA, POMC, F3, VWF, TSPO, STX1A,
UGT1A5, CYP1A1, TRPC6, VHL, ESR1, G6PD, SLC4A4, FURIN, ENO2, TRPV1, EZR, CALB1, ABCG2, TIMP1, GAPDH, MET, HIF1A, ABCC4, IL2, IFNA1, CYP3A4, NEDD4L, SLC14A2, CTSB, FGFR3,
F8, CLCNKA, CAV1, UGT1A3, SMAD7, CA2, DNTT, OCLN, GGT2P, GDNF, KLK1, CCND1, KIRREL1, SLC22A1, TRPM6, NT5E, BSND, HSP90AA1, FGF1, SCNN1B, IL18, PDPN, LEP, VCAM1, ENPEP,
C3, CYP2E1, UPK1B, SLC22A12, ADRA1A, HGF, GSTM2, STAT3, CTSD, TTR, FGF2, IL2RA, AMBP, PLEK, HBA2, SLC5A4, COL4A5, CFH, AHR, SLC7A9, JAK2, TRPV6, TLR2, PKM, EMP1,
ADRA1D, CD34, INSR, CASK, FLCN, SLC2A9, ANXA7, PRCC, NPPC, TRPV4, SLC47A1, ABCC3, APOL1, CXCL8, TFE3, ANK1, NPR3, SERPINC1, PAX8, KCNMA1, PIGR, ABHD14A, AQP4, NGF, EPHX2,
TAP1, HBEGF, HBA1, SIX2, APOE, ERBB2, PTGS1, DDC, HSD11B1, PLAU, ADRA1B, NPY, THBD, ERVW-1, LPA, RGN, HLA-B, ANXA5, TIMP2, KRAS, NFAT5, SORD, B3GAT2, PKLR, SYCN,
RHBG, CD46, LGALS7, PLAT, EPOR, MAPK8, PRL, NOS2, ACHE, HNF1A, ATP4A, SLC2A2, HK1, KCNQ1, HAMP, VCL, PTPN11, CD55, CTSS, TSC1, PIK3C2A, CLDN7, ARRB2, TFRC, ADA,
SALL1, ATP12A, SLCO1B1, CDKN1A, CYP11B2, STK10, ABCC8, OSGEP, IGF2, UGT2B7, STC1, DDO, GJA1, CYP1A2, UGT1A6, CP, SERPINB7, EYA1, HNF4A, RHCG, IGFBP3, MYH9, SLC22A11, PARP1, ABO,
TREH, LDLR, SLC5A2, PDZK1, SDC2, TRIAP1, BGLAP, CASP8, FGD1, IL10, TBK1, FAH, COL4A4, ILK, MAPK3, NPHP1, GHR, POR, HSPA8, KCNJ11, RET, ITGA2, GSS, ZHX2, SMUG1,
GUK1, TH, SLC34A3, PC, EGR1, CR1, NHERF2, ADRB2, IGFBP1, MMD, PTPRO, SLC5A5, AAAS, LATS1, LGALS4, UTS2, MGP, CLDN1, BCL2L1, FASLG, CASP9, TICAM2, ERAS, BDKRB2, MSH2,
GNAQ, ATP6V1B1, THBS1, SYP, CLTRN, DCN, FOXP3, ABCC1, MYD88, SERPINA4, SLC2A1, CREB1, PHEX, PLA2R1, SLC8A1, SUCLG2, MIOX, IL1A, BCHE, MAPK14, MDH1, ADRA2B, ACMSD, ELAVL3, MDH2,
FOLH1, DNM2, EDN3, SEBOX, GRB2, TXN, BIRC5, HMGB1, AOC3, NPPB, CA9, CDH16, NQO1, STAT1, FH, CYCS, FDX1, HPGD, SDF4, EIF2AK3, GATA3, SLC4A1, NFKBIA, PIGA, CTSA,
CARD17P, APOA1, P2RY2, CTSL, CYP4A11, PTEN, SELP, GPX3, KCNE1, AKR1A1, MSN, CFP, NPS, FLT1, PTGIR, LCAT, NID1, SLC6A19, CRYZ, S100A4, NF1, RENBP, AFP, CDSN, GRK2,
MLH1, FRY, RHO, SMARCB1, AQP7, CXCL10, OGDH, RDX, TACR2, SLC22A9, LCK, KLHL3, CYB5A, MX1, ACKR1, APOB, CYP2D6, PTH1R, NEDD4, CTNS, HPGDS, TGFBR2, STING1, SELENOS, PXN,
HSD17B6, AGER, DIO1, CALCR, CLEC3B, SAA1, LGALS3, NOTCH1, LY96, AMACR, TNFRSF1A, CD59, ARSA, M6PR, ACKR5, SUMF2, CHGA, ADRB1, MLX, IFNA2, GC, PRSS8, CDK2, PRKN, NOS1,
MEP1A, MEP1B, VIP, SPG7, ARRB1, PTGER4, INVS, PTPN3, SP1, NFE2L2, HPR, PGF, SLC13A3, GLUL, ENGASE, APRT, LAMB2, PTGDS, FGFR1, C5AR1, HLA-E, COMT, SRMS, KCNJ10, MECOM,
TJP2, SCARB1, PDE4A, HOXB7, IGHV3-30, SULT1A1, CANX, CD40LG, DDIT3, P2RX3, HP, TNC, PTPA, PTPN12, ASS1, CA4, LOX, TFEC, CALCRL, MN1, CYP2J2, TLR3, RAMP3, EDNRB, NLE1,
PTPRD, BCL2, SLC11A2, ANXA2, MATN3, ADRA2A, GSTM1, MICA, CCR5, PREP, MIF, AQP11, KLF10, FXYD2, BMP4, XDH, ARF6, SLC9A2, RAMP2, H3-3B, H3-3A, CDKN1B, MRPS7, SLC9A1, GRP,
HMGCR, ALPI, CCR2, PER1, H3-7, RCHY1, SLC49A4, CTNNB1, SLC10A2, TINAG, S100G, LAMP2, ELANE, FDXR, CYBA, SIRT1, PGC, MGAT5, AQP6, MMEL1, BGN, RB1, GSN, DCPS, GNRH1,
SLC26A6, RAB11A, P2RX1, SERPINB1, EPHX1, TGOLN2, NCAM1, ADAMTS13, CBS, SHH, GAST, BCKDHB, FYN, SLC6A7, SLC26A1, CS, CGN, NR1H4, TSHR, FGFR2, SEPSECS, SRY, KRT8, SLCO4A1, SLC34A2,
AHSG, MUC1, DLL1, TST, LMX1B, CYP2D7, HMBS, SLC26A7, SELE, EIF4EBP1, SLCO1C1, NPTXR, CYS1, GP2, LPL, ABCC6, PRLR, CYP24A1, CDK4, SLC1A5, TG, DCLK3, TACR1, KCNJ2, TNFSF13B,
OPRM1, STAR, GSTP1, IRX2-DT, SLC6A1, KCNJ16, KCNJ8, PGR, IL4I1, APOM, IDH2, IAPP, CD40, PIGN, GNA11, RAC2, GNA15, CTH, SMPD1, OPLAH, YBX1, ABCA1, MAPK1, PIDD1, NOX1,
SLC13A1, PDGFRB, HDAC9, IGF2R, PAH, B3GAT1, CALR, TGFBR1, CDH2, BDKRB1, HSF4, AP1M2, SLC22A10, DHFR, TPMT, IGF1R, TRPM7, RAB1B, SLCO1B3, TRPA1, ATP6V0A4, HSP90B1, KCNJ3, CYP20A1, SERPINB6,
IRS1, GNAS, TRPC3, APP, SLC9A5, DCT, CAV2, CBL, MBTPS1, CYP1B1, ADORA1, P2RX7, COL4A1, PLD2, P2RX2, PER2, IRF3, CYP3A5, TRPC5, MIR192, CXCL1, CLDN4, SMAD4, F5, PRB3,
TNFSF10, LTF, RAF1, TLR9, LHCGR, TRPC1, MMP7, NEK8, ESR2, SLCO2B1, CTLA4, OAT, HAO2, CLDN19, SLC9A9, PROS1, ARF3, ARHGEF12, RRBP1, GYPC, MPST, KAT5, NPHP4, SP6, MDM2,
CFHR5, MDK, ATP7A, KEL, PLCE1, PKN1, PRDX5, RAMP1, SLC26A2, CBLIF, ASL, AMD1, FCGRT, LAMP1, SLC9A6, SLC7A7, HBB, DNASE1, CCL13, NFIX, CCK, SHPK, ANGPT1, PRKCSH, GHRL,
DBH, GZMB, ADD1, MAOA, CCL5, CMA1, GSK3B, KYNU, TGFB2, OTC, CDH6, RDH11, GSTT1, MMUT, NFIC, TBXAS1, NFIA, CRK, IL4, CXCL12, HEXA, WNT11, CYP2C9, CYP21A2, MMP14,
CHKA, OFD1, RAP2B, VIM, CYGB, PTPRU, KDR, EEA1, RXRA, PODXL, HAS1, CSF2, CTSH, MAOB, ACOX1, IGFBP2, UBE2S, HPSE, SLCO1A2, SLC10A1, HBD, PARD6A, SLC23A1, ARF1, CNTN1,
DAG1, SSTR2, FOXD2, SERPINH1, NECTIN1, HADHA, TERT, F2RL1, NPHP3, SLC29A1, ATP1B1, GSTT4, TAT, SAR1A, FHIT, TLR1, NR1I2, PLA2G4A, MMP1, SPHK1, RPS6KB1, DUOX1, SCARB2, SOCS3, CITED1,
PDGFA, GLO1, EEF2, GCLC, IFNB1, SLC20A2, NAPSA, CXCR1, ANG, SLC14A1, CA14, SLC3A2, SULT1A4, CXCR2, HADHB, ACO2, GRK4, PTPN1, IDUA, UTS2R, KRT18, KCNJ12, SLCO4C1, REL, NSF,
HNMT, NTN1, EIF2S1, ADCY6, GLP1R, PFKM, TFPI, PSMC6, HSPD1, HLA-DRB1, NTS, TNFRSF1B, PRRC2A, F9, PPARGC1B, LEPR, CLDN8, SCN4A, AQP5, PTER, ALK, WNT9B, CTSC, SLC22A3, SH2D3A,
NRAS, NGFR, RAB8A, SERPINA5, FSHR, PRF1, PTGES, SLC4A8, RIGI, SLC2A6, THPO, PCLAF, CYP4B1, GCGR, TRH, DSP, LDHA, FCGR2A, KCNA5, CD24, CLU, POLI, TRAF3, ADCYAP1, TLR5,
CA12, SLC22A7, SLC13A2, FGF7, IFT88, AIRE, GRM1, MIR21, TBXA2R, LYVE1, SLC15A2, SIX1, FUT4, LPO, CYP4A22, JAG1, NOTCH2, CDIPT, IL1RN, DUOX2, SAA2, MYC, COX5A, KRT5, DDAH1,
RASSF1, TLR7, MTR, SERPINB3, MCM8, SRPRA, EPHB2, HSD3B1, PI3, NPEPPS, NLRP12, SERPINF2, NAT2, HPX, PLCG1, CDX2, AOX1, FUT3, NKX2-1, NAT1, CCKBR, PTPRC, DES, AP2M1, NLRP3,
CYP2A6, CD36, ACTA1, GRIN2A, CCL3, CD248, TERF2, LRPAP1, SERPINA6, CD9, CA6, ANGPT2, RARS1, TUBA1A, MAP2K3, SPARC, AGTRAP, PROM1, TRPM8, NOTCH2NLA, AMY2A, DICER1, CSK, MAP2K4, GBA1,
HLA-DRB4, SLC47A2, ECE1, TRIM37, ITGAM, ARSH, CLDN14, GNRHR, RCCD1, HAO1, APAF1, SH2D3C, INPP5A, OGG1, SCN5A, GUCA2B, MAPT, NTSR1, CHRM4, CXCL9, SCGB1A1, INSRR, ATP2B4, ADRA2C, SLC39A8,
LMAN1, DDX21, MLANA, NCOA1, PYGB, PPARD, CYP4F3, ATP7B, PYGL, CFB, MKS1, LPP, ADAM10, MAP4, JAK3, PYY, CREG1, TYR, CYP11B1, NFIB, BBOX1, HPRT1, SLC26A3, DDOST, GFAP,
MAPK9, PYGM, SAT1, SREBF1, LIG3, HSF1, EPB41, MTHFR, IFNA17, SGK3, ZNF77, GPI, NES, KMT2A, MAP3K12, MEPE, LGALS1, HTR3A, RAPGEF1, CDKN1C, SLC22A13, ALAS1, RELA, DEFB1, ISG15,
NR1I3, FLG, COL1A2, CLEC2B, PGRMC1, GCK, INPP5E, GP5, GH1, TRPC4, MSH6, APCS, BCKDHA, KRT19, MYLK, CD99, CXCR3, TXNIP, CENPV, CD86, FLNA, CUL3, SIK1, RALA, MAP2,
RNASE1, SLC28A1, KCNA1, PLD1, GPANK1, ITGB3, SLC12A2, SLK, CRAT, PRKD3, CA3, SEMA3A, PDGFD, RGS4, TNFRSF12A, CCR1, PVALB, STX3, FUT2, WNK3, RBP1, DAB2, TIMP3, CD19, ADSL,
MARK2, F2R, SMURF2, MST1, HEXB, TSG101, GGT7, ADAM17, HLA-G, CALB2, ETS1, KIRREL2, PPT1, TGFB3, NRP1, DMBT1, NMU, CXCR4, CARS1, TNS2, F7, NDUFAB1, KSR1, ETV4, SYK,
RICTOR, BECN1, HEXD, PAK1, SOD3, PRKD1, IVL, ITGB1, CHPF, BEST1, TRAF6, WTIP, SLC2A5, LYN, CNR1, GGCT, MOGS, PSEN1, GGT6, NOCT, MYO6, TDO2, GJA5, XPNPEP2, IFNA21,
CRYAB, MT2A, KLKB1, GGTLC1, ATP2C1, IL3, B3GALNT1, PCK2, PBRM1, RAB5A, OXTR, GRHPR, MPIG6B, CD80, PMS2, HBE1, ZEB2, CLDN3, FES, MBL2, EWSR1, COL18A1, FKBP4, P4HB, UBE2H,
FADD, IFNG, TPM1, MBP, ATF3, HAND1, ARNT, ITPR3, GCNT1, DLG1, TCF3, ANXA1, TBP, GGT5, EPS15, CMIP, KMO, CAST, PPP1R12A, TOB1, GAL, BSG, ARNT2, KAT2B, OXCT1,
TMEM67, UCA1, CALD1, TLK2, ACP2, CHRNA4, IRF1, TSKU, CEP290, COG2, EDN2, NUCLEOLIN, JAK1, GAD2, SHMT1, ERF, PTDSS1, AHCY, NAGA, SLC6A20, HAND2, FGF10, ITGA4, SSTR1, IGLL1,
GCNT4, P2RX4, BCR, HAAO, GZMM, ARPP21, TJP3, KEAP1, EGLN3, PPP2CA, RGS2, RHAG, TOP1, VASP, RBSN, SLC29A2, SUPT20H, PTGIS, CPM, GGH, EXOC5, GRIN2B, TCF21, APOA2, TNS1,
CNNM2, ABCB4, PRKG1, TYRO3, GM2A, DAXX, GPT, SLC6A2, SREBF2, ELAVL1, GCNT2, FXYD1, DDR1, SOCS2, CES1, BACE1, ITPR1, SLC16A2, FBN1, APLNR, CYP2A13, MYO5B, ASGR2, CLCN3, FCGR1A,
CYP4F2, RRM1, ACADM, HAS2, TTK, FXYD5, NOD2, MKI67, RYR1, SLC4A9, FOXI1, AMPD2, PCK1, SLC15A1, SLC26A11, MRC1, DPT, ABCB11, GATA2, FECH, MCRIP2, CD5, KIF3A, TCN2, DLD,
IDO1, SULT2A1, PRNP, SLC22A5, DDN, PAOX, JUP, CAV3, ASGR1, FGFRL1, SULT1A3, SLC16A11, HPD, ZMPSTE24, HSPA5, CSF1, MAL, CLEC10A, CXCL2, FRAS1, APOH, PSEN2, HSPA1A, TXNRD1, MIXL1,
GLUD1, LECT2, PLCD1, HDC, ITGB2, SLC5A1, CILK1, DCTN1, PTS, GJB6, GRPR, VPS33B, BMP2, TNNT2, FST, ROCK1, APPL1, GCDH, HRH2, CDK5, AGXT2, ROCK1P1, UCP2, RAG1, PSG5,
CD151, EEF1A1, SP100, CTNND1, NCCRP1, PER3, GRIA1, SELL, LCT, MCF2, CTRL, ENO1, TFEB, GDF15, H2AX, PTAFR, PEPD, NEK9, CA1, BHMT, STAB2, ZEB1, GALNT12, CEACAM1, KNTC1,
FBLL1, PPY, KAT8, CLNS1A, PDGFRA, UBE2K, NNMT, ESPN, YWHAB, XBP1, SNHG12, FOLR2, GNS, RHD, FASN, TMEM216, MGAT4C, LEF1, CYP2C8, CYP2R1, MX2, ARHGDIA, EIF4E, FOXM1, QPRT,
HTN3, ANK3, PIK3CA, SPTB, SDHB, SDS, DPAGT1, SSTR3, GAS6, SERPINB8, MIB1, NRTN, AIFM1, MAP3K5, CHAT, PATJ, XPO1, IL17A, ADO, SLC26A9, SLC6A4, ENTPD2, TGM2, CDK1, GFER,
PNMT, CBR1, AGTR2, JADE1, AQP8, ATIC, ADK, SLC5A3, MMP3, ESRRG, GGACT, CNOT2, STAT5B, TRHR, THRB, PPP1R14A, MAP3K20, CNTN2, ISG20, CLEC3A, ALOX5, AP2B1, GAL3ST1, PON1, XPNPEP3,
SSTR5, MTSS1, PLA2G6, MUC5B, MEFV, AS3MT, GHRH, UPK3B, MICOS13, SLC29A4, PPP3CA, HFE, YME1L1, RBPJ, PCBD1, WNT3A, CREBBP, S100A9, TRPV2, RIPK1, F10, NHERF4, ST14, FSCN1, PLA2G2A,
HPN, HDAC11, ATF4, MNX1, COL4A6, DIABLO, CPB1, KIRREL3, PSAP, HOXD11, HDAC1, RHOB, RPTOR, LDHAL6A, IGSF5, PALS1, CA5A, MYO1E, GAA, IKBKB, LHX1, S100A6, MPV17L, POLL, HGS,
MYOC, ASAH2, PIGU, KLRC3, CRH, DNMT3B, CUL5, FOXP2, NEK1, C3AR1, AXL, DSC3, WNT7B, COL1A1, BCAT2, UGCG, YY1, PTN, IQGAP1, DNMT1, TNFRSF11B, GREM1, GPC3, THOP1, RXFP1,
AKAP13, ITGA2B, TAGLN, FKBP1A, ESM1, ANXA4, AOC2, MIP, DAPK1, PCSK6, RRAS, EVL, CPA6, EEF1A1P6, LDHB, KCNK10, BDNF, GALNT3
